Set: ASCVD
Species: Homo sapiens
Database: Enrichr library PheWeb 2019
Set type: genes mapped to variants associated with a trait
Resource: http://pheweb.sph.umich.edu/

Genes (15):
- BCL2A1 (BCL2 related protein A1)
- CACNA1A (calcium voltage-gated channel subunit alpha1 A)
- CACNG8 (calcium voltage-gated channel auxiliary subunit gamma 8)
- CDH19 (cadherin 19)
- GPR75-ASB3 (GPR75-ASB3 readthrough)
- IGF2BP2 (insulin like growth factor 2 mRNA binding protein 2)
- IL10RB (interleukin 10 receptor subunit beta)
- LINC01644 (long independently transcribed non-coding RNA 1644)
- LIPH (lipase H)
- LMNTD1 (lamin tail domain containing 1)
- LMO4 (LIM domain only 4)
- MPP7 (MAGUK p55 scaffold protein 7)
- NKX6-1 (NK6 homeobox 1)
- PECR (peroxisomal trans-2-enoyl-CoA reductase)
- TMEM51 (transmembrane protein 51)
